somitogenesis
Homo sapiens, Gene Ontology annotations

The formation of mesodermal clusters that are arranged segmentally along the anterior posterior axis of an embryo.

Identifier: GO:0001756
Synonyms: formation of mesodermal clusters
Parent terms: is a anterior/posterior pattern specification; is a segmentation; is a anatomical structure formation involved in morphogenesis; part of chordate embryonic development; part of somite development
Child terms with annotated genes: somite specification (2); somite rostral/caudal axis specification (4)
Aspect: biological process
Evidence codes: IBA biological aspect of ancestor; IEA electronic annotation; IGI genetic interaction; ISS sequence or structural similarity

Genes annotated directly (4):
- LFNG (LFNG O-fucosylpeptide 3-beta-N-acetylglucosaminyltransferase): involved in, ISS
- PPP2R3A (protein phosphatase 2 regulatory subunit B''alpha): involved in, IGI with UniProtKB:A0A803JG39 PMID:15687260; IBA
- TBX18 (T-box transcription factor 18): acts upstream of or within, ISS | involved in, IBA
- TBXT (T-box transcription factor T): involved in, IBA

Genes annotated directly: involved in, ISS; IEA (4):
- CRB2 (crumbs cell polarity complex component 2)
- DLL1 (delta like canonical Notch ligand 1)
- FOXB1 (forkhead box B1)
- RIPPLY2 (ripply transcriptional repressor 2)

Genes annotated directly: involved in, IEA (7):
FOXC1 FOXC2 NKX3-1 PLXNA2 SEMA3C TAF10 TCAP

Further genes annotated to more specific terms (4):
- COBL (cordon-bleu WH2 repeat protein)
- MESP1 (mesoderm posterior bHLH transcription factor 1)
- MESP2 (mesoderm posterior bHLH transcription factor 2)
- RIPPLY1 (ripply transcriptional repressor 1)
